# GO0060740 prostate gland epithelium morphogenesis

Organism: Homo sapiens
Source: miEAA, miRWalk GO mature

microRNAs (12):
hsa-let-7a-5p, hsa-let-7b-5p, hsa-miR-124-3p, hsa-miR-182-5p, hsa-miR-185-5p, hsa-miR-192-5p, hsa-miR-215-5p, hsa-miR-222-3p, hsa-miR-320c, hsa-miR-335-5p, hsa-miR-488-5p, hsa-miR-92a-3p
